Organism: Macaca mulatta
Source: Gene Ontology annotations
Aspect: biological process
Evidence codes: IBA biological aspect of ancestor; IEA electronic annotation

Genes annotated directly (3):
- DNM2 (dynamin 2): involved in, IEA
- RFLNB (refilin B): involved in, IBA; IEA
- RFLNA (refilin A): involved in, IBA; IEA

Further genes annotated to more specific terms (50):
- RHOA (ras homolog family member A)
- PHACTR1 (phosphatase and actin regulator 1)
- LUZP1 (leucine zipper protein 1)
- TNFAIP1 (TNF alpha induced protein 1)
- MYL9 (myosin light chain 9)
- ITGB5 (integrin subunit beta 5)
- CORO1B (coronin 1B)
- ILK (integrin linked kinase)
- AIF1L (allograft inflammatory factor 1 like)
- ZYX (zyxin)
- MICAL1 (microtubule associated monooxygenase, calponin and LIM domain containing 1)
- FSCN3 (fascin actin-bundling protein 3)
- CUL3 (cullin 3)
- FSCN1 (fascin actin-bundling protein 1)
- FAM171A1 (family with sequence similarity 171 member A1)
- KCTD13 (potassium channel tetramerization domain containing 13)
- ADD2 (adducin 2)
- ESPN (espin)
- LCP1 (lymphocyte cytosolic protein 1)
- RHOD (ras homolog family member D)
- ARRB1 (arrestin beta 1)
- EPS8 (EGFR pathway substrate 8, signaling adaptor)
- EZR (ezrin)
- PARVA (parvin alpha)
- DPYSL3 (dihydropyrimidinase like 3)
- FSCN2 (fascin actin-bundling protein 2, retinal)
- SHROOM1 (shroom family member 1)
- MYO1B (myosin IB)
- FMN2 (formin 2)
- FHDC1 (FH2 domain containing 1)
- ACTN1 (actinin alpha 1)
- CALD1 (caldesmon 1)
- PLS3 (plastin 3)
- SRC (SRC proto-oncogene, non-receptor tyrosine kinase)
- SWAP70 (switching B cell complex subunit SWAP70)
- SPIRE2 (spire type actin nucleation factor 2)
- MARCKS (myristoylated alanine rich protein kinase C substrate)
- WASL (WASP like actin nucleation promoting factor)
- LIMD2 (LIM domain containing 2)
- PLS1 (plastin 1)
- BAIAP2L1 (BAR/IMD domain containing adaptor protein 2 like 1)
- ESPNL (espin like)
- FMN1 (formin 1)
- CERS5 (ceramide synthase 5)
- BAIAP2L2 (BAR/IMD domain containing adaptor protein 2 like 2)
- BAIAP2 (BAR/IMD domain containing adaptor protein 2)
- CNP (2',3'-cyclic nucleotide 3' phosphodiesterase)
- AIF1 (allograft inflammatory factor 1)
- FAM107A (family with sequence similarity 107 member A)
- SPIRE1 (spire type actin nucleation factor 1)

GO term: actin filament bundle organization
A process that results in the assembly, arrangement of constituent parts, or disassembly of an actin filament bundle.
Identifier: GO:0061572
Parent terms: is a actin filament organization
Child terms with annotated genes: actin filament bundle assembly (50); formin-nucleated actin cable organization (5)
